positive regulation of gliogenesis (GO:0014015)
Mus musculus, miEAA, GO Annotations indirect mature

microRNAs (16):
- mmu-miR-142a-3p
- mmu-miR-146a-5p
- mmu-miR-149-5p
- mmu-miR-15a-5p
- mmu-miR-181b-5p
- mmu-miR-410-5p
- mmu-miR-98-5p
- mmu-miR-223-3p
- mmu-miR-340-5p
- mmu-miR-26a-5p
- mmu-miR-129-5p
- mmu-miR-297a-5p
- mmu-miR-17-5p
- mmu-let-7i-5p
- mmu-miR-5101
- mmu-let-7b-5p
